GO term: vitamin D metabolic process
Species: Sus scrofa
Database: Gene Ontology annotations
Description: The chemical reactions and pathways involving vitamin D, any of a group of related, fat-soluble compounds that are derived from delta-5,7 steroids and play a central role in calcium metabolism. Specific forms of vitamin D include calciferol (ergocalciferol; vitamin D2) and cholecalciferol (calciol; vitamin D3).
Identifier: GO:0042359
Synonyms: vitamin D metabolism
Parent terms: is a steroid metabolic process
Child terms with annotated genes: vitamin D biosynthetic process (5); vitamin D catabolic process (3)
Aspect: biological process
Evidence codes: IBA biological aspect of ancestor; IEA electronic annotation

Genes annotated directly (3):
- GC (GC vitamin D binding protein): involved in, IBA
- METTL1 (methyltransferase 1, tRNA methylguanosine): involved in, IEA
- CYP2R1 (cytochrome P450 family 2 subfamily R member 1): involved in, IBA

Further genes annotated to more specific terms (4):
CYP2D6 CYP27A1 FGF23 CYP24A1
